Curated Gene Ontology annotations of one organism
Evidence codes: ISS sequence or structural similarity

mitochondrial inner membrane (cellular component, GO:0005743)
- mt-cyb (Cytochrome b): located in, ISS

Organism: Indostomus paradoxus
